# hypochlorous

Organism: Homo sapiens
Source: Harmonizome dataset GeneRIF Biological Term Annotations
Set type: biological term
Association: gene-biological term associations from literature-supported statements describing functions of genes
Measurement: association by literature curation

Genes (9):
- HSPG2 (heparan sulfate proteoglycan 2)
- MMP7 (matrix metallopeptidase 7)
- PRDX2 (peroxiredoxin 2)
- APP (amyloid beta precursor protein)
- BAX (BCL2 associated X, apoptosis regulator)
- AIFM1 (apoptosis inducing factor mitochondria associated 1)
- NUDT1 (nudix hydrolase 1)
- MPO (myeloperoxidase)
- ENDOG (endonuclease G)
